# CEP

Organism: Caenorhabditis elegans
Source: WormBase anatomy annotations
Further genes annotated only to more specific terms: 384

Neuron class of four neurons associated with cephalic sensilla.

Genes expressed here (3):
- aqp-6 (Aquaporin): enriched, WBPaper00061340; WBPaper00061651
- ast-1 (Transcription factor ast-1): enriched, WBPaper00061340; WBPaper00061651
- tbb-4 (Tubulin beta-4 chain): enriched, WBPaper00061340; WBPaper00061651

Genes expressed here: enriched, WBPaper00061340 (296):
agr-1, AH9.3, air-1, air-2, apr-1, arrd-1, asp-4, aspm-1, atz-1, bath-38, bmk-1, brd-1, bub-1, bub-3, C02B10.3, C03D6.9, C04A11.2, C05G5.5, C06E1.1, C06E7.4, C08F1.10, C08F1.6, C09G4.4, C16B8.4, C24H12.1,
C24H12.2, C27A7.5, C36B1.14, C39B5.2, C39E9.12, C40A11.4, C43D7.8, C46C11.4, C50F4.6, capg-2, cav-1, ccb-2, cdc-25.2, cdh-12, cdk-1, cdk-4, cdl-1, cdt-1, cec-5, cec-8, ced-11, ced-4, ced-8, ceh-31, ceh-32,
ceh-43, ceh-8, ces-2, chaf-1, cht-1, citk-1, citk-2, cks-1, clc-31, clec-113, clec-266, coel-1, col-111, cpf-1, crim-1, csc-1, ctf-18, ctf-8, cutl-20, cutl-29, cya-1, cyb-1, cyb-3, cyd-1, cye-1,
dex-1, div-1, duxl-1, dyf-7, E01G4.5, E02C12.11, ect-2, elof-1, enee-1, epg-8, erh-2, F19B10.1, F19G12.1, F19G12.3, F21D9.11, F22E5.20, F26F4.8, F33H2.3, F40G9.6, F44F1.6, F45E4.6, F48E3.6, F49B2.9, F53H1.4, F54D5.5,
F54E7.9, F58F9.1, fbxb-10, fbxb-100, fbxb-102, fbxb-105, fbxb-111, fbxb-18, fbxb-37, fbxb-41, fbxb-42, fbxb-43, fbxb-44, fbxb-45, fbxb-54, fbxb-65, fbxb-66, fbxb-70, fbxb-8, fbxc-18, fbxc-19, fbxl-2, frm-2, frm-4, fzy-1,
gcna-1, gfi-3, gmn-1, gogo-1, ham-1, hcp-1, hcp-2, hcp-3, hcp-4, hcp-6, her-1, hil-2, hil-3, him-10, his-24, hlh-3, hmg-1.1, hmg-1.2, hmg-6, hrpa-1, hst-2, htz-1, ify-1, igcm-3, igcm-4,
ins-2, ins-3, jbts-14, K02B12.2, K03H1.7, kbp-1, kbp-2, kle-2, klp-19, knl-2, knl-3, kvs-2, lelo-3, lem-3, let-418, let-504, lin-17, lin-32, lin-35, lin-53, lipl-7, lron-11, M01B12.4, M01D1.12, M03B6.4,
M110.9, mab-20, mcm-4, mcm-7, mdss-1, mel-28, mes-4, mis-12, mix-1, mom-5, mzt-1, ncam-1, ndc-80, nop-1, npp-16, nssp-59, nssp-75, orc-1, orc-3, pcn-1, pif-1, plk-1, pola-1, pold-2, pri-1,
pri-2, psf-3, pup-2, R04A9.7, rab-10, rabr-1, ral-1, rba-1, rfc-3, rfc-4, rif-1.1, rig-5, riok-1, rnr-1, rsa-1, rsa-2, sap-49, sas-5, sas-7, scc-1, sdz-10, sdz-14, sdz-4, sdz-9, sem-5,
set-1, sgo-1, shc-2, ska-3, skpt-1, skr-19, skr-21, sld-5, smc-3, smc-4, smrn-1, smu-2, snr-3, sox-2, spd-2, spdl-1, sptf-1, sto-1, sws-1, swsn-4, swsn-9, T04D1.2, T04H1.5, T05H4.11, T14F9.2,
T16A1.10, T23C6.4, T25E12.6, T27A1.2, tag-342, tba-6, thk-1, toe-2, tofu-6, top-2, tost-1, tpxl-1, ttc-5, ugt-50, unc-39, unc-61, unc-84, unc-86, ung-1, vab-3, W04A8.1, wapl-1, wee-1.3, Y17D7C.6, Y17G9B.2,
Y23H5A.2, Y27F2A.8, Y37E3.30, Y41D4A.3, Y45G5AM.7, Y46G5A.8, Y47D3A.1, Y47G6A.31, Y51H4A.1, Y51H7C.15, Y64G10A.7, Y69A2AR.28, Y71F9AL.6, Y71F9AL.7, Y75B8A.18, Y94H6A.3, zen-4, ZK1248.19, ZK930.6, ztf-11, zyg-1

Genes expressed here: enriched, WBPaper00061651 (96):
cest-24, pck-1, R11G1.1, flp-22, ift-20, F09E10.7, cat-4, ndfl-4, twnk-1, znf-474, C40H1.8, C44B11.6, ZK652.8, unc-54, act-2, gst-5, lntl-1, rrn-3.1, cest-32, K04C2.3, F13H10.6, F07H5.4, C32D5.8, gpc-2, M60.4,
B0205.13, gst-39, Y53F4B.45, C08G9.1, tba-9, prp-6, hsp-90, rfip-1, rab-3, F07H5.5, dyf-6, F59F3.6, zyx-1, F35D11.1, tpi-1, cfap-20, msa-1, Y102A11A.9, nlp-16, T19C3.3, T08G11.3, rpl-38, nlp-55, par-5, tppp-1,
nssp-7, cat-2, Y41C4A.17, zchc-1A, tbb-2, C06C3.3, C49G7.10, cmd-1, F58H7.1, amt-3, B0205.14, tts-2, nlp-10, tpan-1, ND6, nssp-82, F38B7.3, F17A9.4, cey-1, MTCE.7, snb-1, dat-1, W05H12.1, ric-4, H10D18.5,
pcbd-1, hlh-13, ift-81, saeg-2, nhr-67, flp-34, arrd-23, his-72, cbp-3, nlp-71, cpx-1, atp-6, flp-4, aldo-1, osm-5, nssp-67, nssp-15, Y97E10AL.1, ldh-1, drn-1, C01G5.25

Identifier: WBbt:0005244
Parent terms: is a dopaminergic neuron; is a ciliated neuron
Child terms with annotated genes: CEPVR (342); CEPVL (437); CEPDR (346); CEPDL (442)
